GO term: phosphate ion uniporter activity
Species: Xenopus tropicalis
Database: Gene Ontology annotations
Description: Catalysis of the active transport of a phosphate ion across a membrane by a mechanism involving conformational change, where energy for active transport is derived from membrane potential if the solute is charged.
Identifier: GO:0140787
Parent terms: is a phosphate transmembrane transporter activity; is a membrane potential driven uniporter activity
Aspect: molecular function
Evidence codes: ISS sequence or structural similarity

Genes annotated directly (1):
- slc17a7 (solute carrier family 17 (vesicular glutamate transporter), member 7): enables, ISS
